Set: Clubbing
Species: Homo sapiens
Database: Enrichr library DisGeNET
Set type: genes associated with a disease
Resource: https://www.disgenet.org

Genes (14):
- MARS1 (methionyl-tRNA synthetase 1)
- SLCO2A1 (solute carrier organic anion transporter family member 2A1)
- CYP2D6 (cytochrome P450 family 2 subfamily D member 6 (gene/pseudogene))
- TCF4 (transcription factor 4)
- SMARCAD1 (SNF2 related chromatin remodeling ATPase with DExD box 1)
- CFTR (CF transmembrane conductance regulator)
- CD55 (CD55 molecule (Cromer blood group))
- FLNB (filamin B)
- ACVRL1 (activin A receptor like type 1)
- CDC45 (cell division cycle 45)
- HPGD (15-hydroxyprostaglandin dehydrogenase)
- ENG (endoglin)
- SFTPC (surfactant protein C)
- SFTPB (surfactant protein B)
